Organism: Homo sapiens
Source: GenCC gene-disease validity submissions

Genes (1):
- DLX3 (distal-less homeobox 3): limited (autosomal dominant, Ambry Genetics); supportive (autosomal dominant, Orphanet) PMID:15666299; strong (autosomal dominant, PanelApp Australia) PMID:9467018 PMID:15666299

Disease: hypomaturation-hypoplastic amelogenesis imperfecta with taurodontism
Identifier: MONDO:0007093
